Organism: Xenopus tropicalis
Source: Gene Ontology annotations
Aspect: cellular component
Evidence codes: IBA biological aspect of ancestor

Genes annotated directly (1):
- adgb (androglobin): is active in, IBA

GO term: sperm annulus
The ring-like, filamentous structure located at the distal end of the midpiece of the sperm flagellum; the annulus is thought to form a diffusion barrier between the midpiece and the principal piece and serve as a stabilizing structure for tail rigidity.
Identifier: GO:0097227
Parent terms: is a cellular anatomical structure; part of sperm flagellum
